Organism: Homo sapiens
Source: Harmonizome dataset HuGE Navigator Gene-Phenotype Associations
Set type: phenotype
Association: gene-phenotype associations by automated GWAS curation
Measurement: genetic association by text-mining

Genes (7):
HLA-DQB1, HLA-DRB1, NR5A1, ACD, CIITA, PIN1, HLA-DQA1

Gene list: Adrenal Insufficiency
Insufficient production of steroid hormones (primarily cortisol) by the adrenal glands as a result of a primary defect in the glands themselves. (Human Phenotype Ontology, HP_0000846)
